Disease: Memory dysfunction
Species: Homo sapiens
Database: DisGeNET, all sources
UMLS: C3887551
Class: Mental or Behavioral Dysfunction

Score 0.1 to 0.3 (1):
- POFUT3 (protein O-fucosyltransferase 3)

Score below 0.1, mostly text-mined (69):
- APP (amyloid beta precursor protein)
- APOE (apolipoprotein E)
- BDNF (brain derived neurotrophic factor)
- ACHE (acetylcholinesterase (Yt blood group))
- GRIA2 (glutamate ionotropic receptor AMPA type subunit 2)
- IL1B (interleukin 1 beta)
- STAT3 (signal transducer and activator of transcription 3)
- TNF (tumor necrosis factor)
- ADA (adenosine deaminase)
- PARP1 (poly(ADP-ribose) polymerase 1)
- AKT1 (AKT serine/threonine kinase 1)
- ANGPT2 (angiopoietin 2)
- APBA1 (amyloid beta precursor protein binding family A member 1)
- VPS51 (VPS51 subunit of GARP complex)
- CHI3L1 (chitinase 3 like 1)
- COL11A2 (collagen type XI alpha 2 chain)
- COMT (catechol-O-methyltransferase)
- CREB1 (cAMP responsive element binding protein 1)
- ACE (angiotensin I converting enzyme)
- EPO (erythropoietin)
- ESR1 (estrogen receptor 1)
- ESR2 (estrogen receptor 2)
- PTK2B (protein tyrosine kinase 2 beta)
- FOS (Fos proto-oncogene, AP-1 transcription factor subunit)
- GABBR1 (gamma-aminobutyric acid type B receptor subunit 1)
- GABPA (GA binding protein transcription factor subunit alpha)
- GCG (glucagon)
- GDNF (glial cell derived neurotrophic factor)
- GRIN2B (glutamate ionotropic receptor NMDA type subunit 2B)
- GRM2 (glutamate metabotropic receptor 2)
- GRP (gastrin releasing peptide)
- HMOX1 (heme oxygenase 1)
- IL1A (interleukin 1 alpha)
- IL6 (interleukin 6)
- IL10 (interleukin 10)
- INSR (insulin receptor)
- ITIH4 (inter-alpha-trypsin inhibitor heavy chain 4)
- JAK2 (Janus kinase 2)
- NR3C2 (nuclear receptor subfamily 3 group C member 2)
- NFE2L2 (NFE2 like bZIP transcription factor 2)
- NRGN (neurogranin)
- PIK3CA (phosphatidylinositol-4,5-bisphosphate 3-kinase catalytic subunit alpha)
- PIK3CB (phosphatidylinositol-4,5-bisphosphate 3-kinase catalytic subunit beta)
- PIK3CD (phosphatidylinositol-4,5-bisphosphate 3-kinase catalytic subunit delta)
- PIK3CG (phosphatidylinositol-4,5-bisphosphate 3-kinase catalytic subunit gamma)
- PLTP (phospholipid transfer protein)
- PPID (peptidylprolyl isomerase D)
- PRKAA1 (protein kinase AMP-activated catalytic subunit alpha 1)
- PRKAA2 (protein kinase AMP-activated catalytic subunit alpha 2)
- PRKAB1 (protein kinase AMP-activated non-catalytic subunit beta 1)
- PSEN2 (presenilin 2)
- SLC2A4 (solute carrier family 2 member 4)
- TLR2 (toll like receptor 2)
- TLR4 (toll like receptor 4)
- TYMS (thymidylate synthetase)
- VEGFA (vascular endothelial growth factor A)
- VGF (VGF nerve growth factor inducible)
- HDAC3 (histone deacetylase 3)
- KL (klotho)
- EIF2AK3 (eukaryotic translation initiation factor 2 alpha kinase 3)
- PPIF (peptidylprolyl isomerase F)
- NAMPT (nicotinamide phosphoribosyltransferase)
- RGS14 (regulator of G protein signaling 14)
- SIRT3 (sirtuin 3)
- NECTIN3 (nectin cell adhesion molecule 3)
- PYCARD (PYD and CARD domain containing)
- ADIPOR1 (adiponectin receptor 1)
- MIR132 (microRNA 132)
- EIF2AK4 (eukaryotic translation initiation factor 2 alpha kinase 4)
